# regulation of stem cell differentiation

Organism: Gallus gallus
Source: Gene Ontology annotations
Aspect: biological process
Evidence codes: IEA electronic annotation; ISS sequence or structural similarity

Any process that modulates the frequency, rate or extent of stem cell differentiation.

Genes annotated directly (3):
- OCIAD2 (OCIA domain containing 2): involved in, IEA
- NSUN2 (NOP2/Sun RNA methyltransferase family member 2): involved in, ISS
- SMYD5 (SMYD family member 5): involved in, IEA; ISS

Further genes annotated to more specific terms (25):
DHX36, EIF2AK2, FZD1, HES1, HNRNPU, HSPA9, JAG1, NFE2L2, NKX2-5, NOTCH1, NUDT21, PRICKLE1, PRKDC, PUS7, RBM24, REST, SLC4A11, SOX5, SOX6, SOX9, TBX5, TCF15, TGFB2, YTHDF2, ZFP36L2

Identifier: GO:2000736
Parent terms: is a regulation of cell differentiation
Regulates: regulates stem cell differentiation
Child terms with annotated genes: regulation of cardioblast differentiation (5); regulation of hematopoietic stem cell differentiation (7); negative regulation of stem cell differentiation (11); positive regulation of stem cell differentiation (10); regulation of mesenchymal stem cell differentiation (6)
